Knobloch syndrome
Homo sapiens, Orphanet rare diseases and associated genes

A rare systemic disorder characterized by vitreoretinal and macular degeneration, as well as occipital encephalocele.

Identifier: ORPHA:1571
Parent terms: is a Rare syndromic intellectual disability without multiple congenital anomalies/dysmorphic syndrome; is a Rare disorder with progressive vitreoretinopathy disorder as a major feature; is a Rare disorder with progressive predominantly macular disorder as a major feature

Associated genes (2):
- COL18A1 (collagen type XVIII alpha 1 chain): disease-causing germline mutation(s), PMID:21862674 PMID:15714516
- PAK2 (p21 (RAC1) activated kinase 2): disease-causing germline mutation(s) (loss of function), PMID:33693784
